Organism: Homo sapiens
Source: Probes & Drugs

Targets (10):
- CHRNA1 (cholinergic receptor nicotinic alpha 1 subunit): cellular pActivity 8.0
- CHRNA3 (cholinergic receptor nicotinic alpha 3 subunit): cellular pActivity 8.89
- CHRNA4 (cholinergic receptor nicotinic alpha 4 subunit): cellular pActivity 7.89
- CHRNB1 (cholinergic receptor nicotinic beta 1 subunit): cellular pActivity 8.0
- CHRNB2 (cholinergic receptor nicotinic beta 2 subunit): cellular pActivity 7.82
- CHRNB4 (cholinergic receptor nicotinic beta 4 subunit): cellular pActivity 7.89
- CHRND (cholinergic receptor nicotinic delta subunit): cellular pActivity 8.0
- CHRNG (cholinergic receptor nicotinic gamma subunit): cellular pActivity 8.0
- SLC6A2 (solute carrier family 6 member 2): cellular pActivity 5.22
- SLC6A3 (solute carrier family 6 member 3): cellular pActivity 6.02

Compound: PD089642
